Organism: Homo sapiens
Source: Harmonizome dataset GO Biological Process Annotations
Set type: biological process
Association: gene-biological process associations from curated gene annotations
Measurement: association by literature curation

Genes (9):
- DDX1 (DEAD-box helicase 1)
- TSEN15 (tRNA splicing endonuclease subunit 15)
- TRPT1 (tRNA phosphotransferase 1)
- TSEN54 (tRNA splicing endonuclease subunit 54)
- CLP1 (cleavage factor polyribonucleotide kinase subunit 1)
- TSEN2 (tRNA splicing endonuclease subunit 2)
- RTCB (RNA 2',3'-cyclic phosphate and 5'-OH ligase)
- TSLIG1 (tRNA splicing ligase complex subunit 1)
- RTRAF (RNA transcription, translation and transport factor)

Set: trna splicing, via endonucleolytic cleavage and ligation
Splicing of tRNA substrates via recognition of the folded RNA structure that brings the 5' and 3' splice sites into proximity and cleavage of the RNA at both the 3' and 5' splice sites by an endonucleolytic mechanism, followed by ligation of the exons. (Gene Ontology, GO_0006388)
Link: http://amigo.geneontology.org/amigo/term/GO:0006388
